# TEAD1

Organism: Homo sapiens
Source: miEAA, NPInter precursor

microRNAs (2):
- hsa-mir-320a
- hsa-mir-448
